Disease: peroxisome biogenesis disorder 8A
Species: Homo sapiens
Database: Rat Genome Database disease ontology annotations
Description: A Zellweger syndrome that has material basis in homozygous mutation in the PEX16 gene on chromosome 11p11.
Identifier: DOID:0080483
Synonyms: PBD8A; peroxisome biogenesis disorder 8A (Zellweger)
Parent terms: is a peroxisomal biogenesis disorder; is a Zellweger syndrome
Evidence codes: IAGP association of genotype and phenotype

Genes annotated directly (2):
- PEX16 (peroxisomal biogenesis factor 16): IAGP from ClinVar; IAGP from OMIM; IAGP from ClinVar PMID:11890679; 4 more
- MMUT (methylmalonyl-CoA mutase): IAGP from ClinVar PMID:25741868
